# Brunet-Wagner neurodevelopmental syndrome

Organism: Homo sapiens
Source: Rat Genome Database disease ontology annotations
Evidence codes: IAGP association of genotype and phenotype

An autosomal recessive intellectual developmental disorder characterized by infantile hypotonia and severely impaired development affecting both motor and cognitive skills that has material basis in homozygous or compound heterozygous mutation in the RBL2 gene on chromosome 16q12.

Genes annotated directly (1):
- RBL2 (RB transcriptional corepressor like 2): IAGP from ClinVar; IAGP from OMIM; IAGP from ClinVar PMID:25741868

Identifier: DOID:0061126
Synonyms: BRUWAG
Parent terms: is a autosomal recessive intellectual developmental disorder; is a syndrome; is a Muscle Hypotonia
